Penicillium expansum: curated Gene Ontology annotations
Source: UniProt-GOA
Evidence codes: EXP inferred from experiment; IDA direct assay; IMP mutant phenotype; ISS sequence or structural similarity

6-methylsalicylate decarboxylase activity (molecular function, GO:0047596)
- patG (6-methylsalicylic acid decarboxylase): enables, IDA PMID:30680886

6-methylsalicylic acid synthase activity (molecular function, GO:0050641)
- patK (6-methylsalicylic acid synthase): enables, IDA PMID:30680886

L-tryptophan decarboxylase activity (molecular function, GO:0036469)
- cnsB (L-tryptophan decarboxylase cnsB): enables, EXP PMID:25571861

NADPH-hemoprotein reductase activity (molecular function, GO:0003958)
- CYP505E4 (Self-sufficient cytochrome P450 monooxygenase CYP505E4): enables, EXP PMID:36607403

alcohol dehydrogenase (NADP+) activity (molecular function, GO:0008106)
- patD (Alcohol dehydrogenase patD): enables, IDA (part of patulin biosynthetic process; occurs in cytosol; has input isopatulin; has output (E)-ascladiol) PMID:30680886

aristolochene synthase activity (molecular function, GO:0045483)
- TS1 ((+)-aristolochene synthase TS1): enables, EXP PMID:35506591

beta-D-glucose oxidase activity (molecular function, GO:0046562)
- gox1 (Glucose oxidase 2): enables, EXP PMID:22352719; enables, EXP PMID:18943660

monooxygenase activity (molecular function, GO:0004497)
- patI (Cytochrome P450 monooxygenase patI): enables, IDA PMID:30680886
- patH (Cytochrome P450 monooxygenase patH): enables, IDA PMID:30680886

oxidoreductase activity (molecular function, GO:0016491)
- patE (Patulin synthase): enables, IDA PMID:30680886
- patF (Patulin biosynthesis cluster protein F): enables, IDA PMID:30680886
- patJ (Probable oxidoreductase patJ): enables, IDA (part of patulin biosynthetic process; occurs in fungal-type vacuole lumen; has input gentisyl alcohol) PMID:30680886
- patN (Isoepoxydon dehydrogenase patN): enables, IDA PMID:30680886
- patD: enables, IDA PMID:30680886
- patO (FAD-linked oxidoreductase patO): enables, IDA (part of patulin biosynthetic process; occurs in fungal-type vacuole lumen; has output (+)-isoepoxydon) PMID:30680886

oxidoreductase activity, acting on paired donors, with incorporation or reduction of molecular oxygen, reduced flavin or flavoprotein as one donor, and incorporation of one atom of oxygen (molecular function, GO:0016712)
- CYP505E4: enables, EXP PMID:36607403

tryptophan dimethylallyltransferase activity (molecular function, GO:0050364)
- cnsF (Tryptophan dimethylallyltransferase cnsF): enables, EXP PMID:25571861

cytoplasm (cellular component, GO:0005737)
- gox1: located in, ISS

cytoplasmic vesicle lumen (cellular component, GO:0060205)
- patJ: located in, EXP PMID:30680886

cytosol (cellular component, GO:0005829)
- patK: is active in, IDA PMID:30680886
- patF: is active in, IDA PMID:30680886
- patN: is active in, IDA PMID:30680886
- patD: is active in, IDA PMID:30680886
- patG: is active in, IDA PMID:30680886

endoplasmic reticulum (cellular component, GO:0005783)
- patI: is active in, IDA PMID:30680886
- patH: is active in, IDA PMID:30680886

endoplasmic reticulum membrane (cellular component, GO:0005789)
- patA (Acetate transporter protein patA): is active in, IDA PMID:30680886
- patI: located in, EXP PMID:30680886
- patH: located in, EXP PMID:30680886

extracellular matrix (cellular component, GO:0031012)
- patE: is active in, IDA PMID:30680886

extracellular region (cellular component, GO:0005576)
- patE: is active in, IDA PMID:30680886
- gox1: located in, ISS

fungal-type vacuole lumen (cellular component, GO:0000328)
- patJ: is active in, IDA PMID:30680886
- patO: is active in, IDA PMID:30680886

nucleus (cellular component, GO:0005634)
- patL (Patulin cluster transcription factor patL): is active in, IDA PMID:25625822

plasma membrane (cellular component, GO:0005886)
- patC (MFS-type transporter patC): is active in, IDA PMID:30680886
- patM (ABC transporter patM): is active in, IDA PMID:30680886

vacuolar lumen (cellular component, GO:0005775)
- patJ: located in, EXP PMID:30680886
- patO: located in, EXP PMID:30680886

vacuolar membrane (cellular component, GO:0005774)
- patC: is active in, IDA PMID:30680886
- patM: is active in, IDA PMID:30680886

vacuole (cellular component, GO:0005773)
- patE: located in, EXP PMID:30680886
- patJ: is active in, IDA PMID:30680886
- patO: is active in, IDA PMID:30680886

patulin biosynthetic process (biological process, GO:0140723)
- patA: acts upstream of or within, IMP PMID:30680886
- patK: acts upstream of or within, IDA PMID:30680886
- patI: acts upstream of or within, IDA PMID:30680886
- patE: acts upstream of or within, IDA PMID:30680886
- patF: acts upstream of or within, IDA PMID:30680886
- patC: acts upstream of or within, IMP PMID:30680886
- patJ: acts upstream of or within, IMP PMID:30680886
- patH: acts upstream of or within, IDA PMID:30680886
- patN: acts upstream of or within, IMP PMID:30680886
- patM: acts upstream of or within, IMP PMID:30680886
- patD: acts upstream of or within, IDA PMID:30680886
- patG: acts upstream of or within, IDA PMID:30680886
- patO: acts upstream of or within, IMP PMID:30680886

positive regulation of patulin biosynthetic process (biological process, GO:0140724)
- patL: acts upstream of or within, IMP PMID:25625822
